hsa-miR-3545-3p
Homo sapiens, Harmonizome dataset TargetScan Predicted Nonconserved microRNA Targets

Link: http://www.targetscan.org/cgi-bin/targetscan/vert_70/targetscan.cgi?mirg=hsa-miR-3545-3p
Set type: microRNA
Association: target gene-microRNA associations predicted using nonconserved miRNA seed sequences
Measurement: association by computational motif search

Genes (459):
DORIP1, GOLGA3, SRP72, FNBP4, ZNF492, GEMIN8, GPCPD1, PDIA6, MSRB3, ARHGEF35, RAB39A, FNIP2, DEFA5, AKR1E2, PRKCH, GTF2E1, ERLEC1, SEC14L2, LRPAP1, SRRM1, PIGH, PLA2G4A, AZIN1, APRG1, KLHL11,
PIM3, GARIN3, PHACTR1, HSD3B2, ETNK1, CENPL, TAS2R1, MDGA2, SESTD1, EBF1, PCTP, ALOX5, ZNF331, STYX, RBMXL1, SERINC1, SLC6A15, HOOK3, ZNF324, RERG, FYB2, CUL3, TBX3, SERTAD2, SPAG11B,
KBTBD2, ASTN2, MANF, FMNL3, CCKAR, COLGALT2, RBMX, COBLL1, MTF2, RHOQ, GUCY2F, CCDC91, EXOC4, MIB1, ZNF667, STRBP, SLC25A21, MCPH1, ATAD2, HIGD1A, RSL1D1, CXorf49, MBNL2, IL2RB, CAMKV,
CD164, AKIRIN1, ZNF366, C1orf87, RFC3, PTCD2, NUDT12, ARL6IP1, KIF2A, DMTF1, UGDH, AGXT2, UBA6, CXorf49B, HS2ST1, LRRN3, BEX4, NRCAM, GBP3, PSG1, MRAP, ZNF527, EIF4EBP2, CCL25, ZNF169,
TTC19, NPY5R, TIMP2, SRXN1, UNC13C, LAMA1, EIF2S1, ZNF287, CCDC82, TF, ITGB1, SLC9D1, PCLO, SLC25A53, NR3C2, CDH1, THAP1, FKBP1A, KDM1B, XRRA1, TENT5A, MMACHC, RNF139, C10orf88, POGLUT1,
ERCC6L, GLT1D1, NR2E3, GNL1, CHRNB4, SLC9C1, SLC17A3, SLC13A3, MED12L, USO1, PXDN, GAN, AFG2B, GALNT13, CREB5, NCAM1, CMPK2, PDCD6IP, IRAK1BP1, GATAD2B, KCTD1, TPBG, PCDH11X, ACE2, C9orf57,
PRR27, CNTLN, FMN2, PCDH11Y, BBS10, BEND2, ERC2, ITGA4, FKTN, SRSF2, COL24A1, SYT10, CENPA, MARCKS, GCNT1, GREB1, BACH2, UNC93A, MAGT1, RIOK1, KLHL13, RASSF6, RIMKLA, BCL9, QTGAL,
TRIM32, MILR1, ST8SIA1, FERMT1, SIM2, MTRNR2L7, ARGLU1, TIMM22, CCDC47, FASTKD2, FAM8A1, PRPF38A, TPRG1, RMP64, ATP2B3, MBNL1, TPK1, BICD1, DESI2, SAMD8, IL1A, RNF170, TCEA1, SIAH1, PSMD5,
GP2, HDIP1, ATP8B1, FHDC1, TADA1, RSKR, HBP1, RAB5A, MNS1, SUB1, TTC5, REP15, GM2A, ANKRD13C, PNMA5, RCOR3, ASAP2, FUT9, DMAC1, EMSY, UBR7, ADRB2, ZNF607, LINC03122, TSHR,
CLK3, MFF, MASTL, CENPS, ZNF92, SLC16A9, KIAA0408, IFIT3, PSME4, GCA, SFMBT1, SEPHS1, PABPC5, IFIT5, RBM3, NIPSNAP3B, LCA5, MTCL3, SLC5A12, FBXW2, TBC1D8B, ATAD1, IQCJ, MARK3, TRPM6,
CLEC1A, SH2D1B, FAM9A, EYA2, PDGFC, RPTN, EDN3, ASH1L, UTP3, GMNC, CNBP, HDAC9, ENOX2, SLC12A2, ABCA10, INO80D, PIGN, SPRED2, CDCA7, NF2, ADH7, CRISPLD1, VCPIP1, XPO4, ZNF649,
ENTPD7, DHFR2, LRIT2, DDX18, ZNF829, LACC1, SCML2, INPP5F, GXYLT1, MSH3, ZNF426, ZNF611, SPATA16, GPLD1, ITIH5, NXT2, PWWP2A, AIRE, MAP1LC3B2, ZNF35, CDK2AP1, WWP1, VEGFC, KRTAP5-11, ZSCAN1,
PCDH9, ZNF326, LIMS3, LMBRD2, LIMS4, MAGEB4, LHFPL1, RUFY2, KIN, RAB14, CD46, NDEL1, STXBP4, CCSAP, ZMIZ2, PDE4B, AOX1, RAD21, ARG2, PHTF2, PPIP5K2, NMUR1, TRIM5, HCFC2, AP5M1,
TRMT9B, CNTN3, KDM4C, SCARB2, KCNT2, C11orf87, ATG12, RGS20, CSGALNACT1, PDE10A, STX11, KIF3A, KBTBD11, CEMIP, OXSR1, PDS5A, PSMB1, PREX2, OTUD3, SYCE1, FAM149A, NTPCR, LHPP, POP4, DELE1,
NECAP1, ALCAM, LAPTM5, OGA, B3GALT5, TSC22D2, ENPP1, PI15, C8orf44-SGK3, RPRD2, SGK3, ATP5F1A, U2AF1, ZNF483, STC1, HABP4, ZNF84, INSYN2A, PABIR3, SYT11, ASPH, SCAMP1, PPM1B, SLC4A8, CELF3,
ENOPH1, DYNLRB1, ZNF808, ZNF566, CNR2, REG4, CADPS, DYTN, ADGRL4, WFIKKN2, ABHD1, SLC36A1, GBP1, USP9X, ATXN2, SMO, VDAC3, AGO4, MTRNR2L4, XPNPEP3, SLC25A2, SERTM1, DTX3L, CHD6, DMAC2,
MDFIC, BZW1, KCNJ8, TOMM20, ARHGEF39, PPM1D, ARHGAP29, ABCD3, ARL14EP, TMEM267, NHLRC3, DPH6, ELF3, PTAR1, PRP4K, GPR12, PARP9, AACS, CCPG1, FCF1, PKD1L1, SMLR1, RIC1, ZNF627, PLEKHG3,
CHAC2, SYNJ2, ZHX3, SLC25A29, GLRX3, C1GALT1, KICS2, CLDN10, ZNF615, ASCC1, DTL, ZNF264, TPD52, PKHD1, BAALC, MYOCD, SPIDR, PAFAH2, DERL1, CHRNA4, TBX18, CYB5D1, ALOXE3, CENPN, FUT8,
MMP8, PRMT2, CCNDBP1, GLYR1, TMEM44, PCK2, LYPD1, RGS7, BTBD10
